PAFAH1B3
Homo sapiens, Harmonizome dataset Pathway Commons Protein-Protein Interactions

platelet-activating factor acetylhydrolase 1b, catalytic subunit 3 (29kDa). This gene encodes an acetylhydrolase that catalyzes the removal of an acetyl group from the glycerol backbone of platelet-activating factor. The encoded enzyme is a subunit of the platelet-activating factor acetylhydrolase isoform 1B complex, which consists of the catalytic beta and gamma subunits and the regulatory alpha subunit. This complex functions in brain development. A translocation between this gene on chromosome 19 and the CDC-like kinase 2 gene on chromosome 1 has been observed, and was associated with mental retardation, ataxia, and atrophy of the brain. Alternatively spliced transcript variants have been described. [provided by RefSeq, Mar 2009] (NCBI Entrez Gene Database, 5050)

Link: http://www.ncbi.nlm.nih.gov/gene/5050
Set type: interacting protein
Association: protein-protein associations from low-throughput or high-throughput protein-protein interaction data
Measurement: association by data aggregation

Genes (637):
AARS1, ABCE1, ACAT1, ACO2, ACP1, ACSM3, ACTC1, ACTN4, ACTR2, ACTR3, ADAMTSL4, AFDN, AGFG1, AIMP2, AK2, AKR7A2, ALDH18A1, ALDOA, ALYREF, ANKHD1, ANKRD17, ANP32B, ANXA1, ANXA2, AP2A1,
AP2B1, AP2M1, AP2S1, APOE, APRT, ARAP1, ARCN1, ARF1, ARF5, ARL2, ARPC3, ARPC4, ASNS, ATAD3A, ATP5F1A, ATP5F1B, ATP5F1C, ATP5ME, ATP5PO, ATXN2L, BLVRB, BOLA2, BRD7, BUB3, BYSL,
CACYBP, CAD, CAPN1, CAPNS1, CAPRIN1, CAPZA1, CAPZA2, CAPZB, CBL, CBX3, CCAR1, CCDC90B, CCT2, CCT3, CCT4, CCT5, CCT6A, CCT7, CCT8, CD2AP, CDK1, CFL1, CHCHD3, CHD4, CHMP2A,
CHMP4B, CHMP7, CIRBP, CLIC1, CLTA, CLTC, CNBP, CNOT1, COASY, COPA, COPS6, CORO1C, CPSF7, CRMP1, CSE1L, CSNK1A1, CSNK1A1L, CSNK2B, CTSD, CTSH, CYCS, DARS1, DAZAP1, DBN1, DDOST,
DDX1, DDX17, DDX18, DDX21, DDX24, DDX39B, DDX3X, DDX42, DDX5, DDX6, DECR1, DHX15, DHX16, DHX30, DIAPH1, DIMT1, DNAJC7, DNM2, DNMT1, DRG1, DYNC1H1, EBNA1BP2, ECH1, EDC4, EDIL3,
EEF1A1, EEF1B2, EEF1D, EEF1E1, EEF2, EFTUD2, EIF2S1, EIF3A, EIF3B, EIF3C, EIF3D, EIF3E, EIF3I, EIF3K, EIF3L, EIF4A1, EIF4A3, EIF4E, EIF4G1, EIF4G2, EIF4H, EIF6, ELAVL1, EMD, ENO1,
EPN1, EPRS1, EPS15, EPS15L1, ERG28, ERLIN1, ESD, ESYT1, ETF1, FARSB, FASN, FBL, FERMT3, FKBP4, FLNA, FLNB, FLNC, FLOT1, FSCN1, FUBP1, FUBP3, FUS, G3BP1, GALK1, GANAB,
GAPDH, GART, GBP2, GDF9, GLRX3, GMPS, GNAI3, GNB1, GNB1L, GOLGA7, GP1BB, GRB2, GSTK1, GSTP1, GTF2B, GTPBP4, H1-4, H1-5, H2BC11, H2BC13, H3-4, H4C6, HBA2, HBE1, HBG1,
HBG2, HBZ, HEATR1, HIP1, HIP1R, HK2, HMGA1, HMGB1, HMGB2, HNRNPA0, HNRNPA1, HNRNPA2B1, HNRNPA3, HNRNPAB, HNRNPC, HNRNPD, HNRNPDL, HNRNPF, HNRNPH1, HNRNPH3, HNRNPK, HNRNPL, HNRNPM, HNRNPR, HNRNPU,
HP1BP3, HSD17B10, HSP90AA1, HSP90AB1, HSPA1B, HSPA5, HSPA8, HSPA9, HSPB1, HSPD1, HSPE1, HSPH1, IARS1, IGF2BP1, IGF2BP2, IGF2R, IGHG1, IGSF21, ILF2, ILF3, IMMT, INPPL1, IPO5, IPO7, IQGAP1,
IST1, ITGA4, ITGA5, ITGB1, ITSN2, KHSRP, KIDINS220, KIF2C, KPNA2, KPNB1, KRT1, KRT10, KRT16, KRT18, KRT19, KRT2, KRT6A, KRT8, KRT9, LARP1, LARS1, LDHA, LDHB, LGALS1, LMNA,
LMNB1, LNX1, LONP1, LRIF1, LRPPRC, LRRC59, LSM3, LYPLA1, LYPLA2, MACF1, MACROD1, MACROH2A1, MAP4, MAPRE1, MARS1, MATR3, MBNL1, MCM2, MCM3, MCM4, MCM5, MCM6, MCM7, MDH2, MDN1,
MED31, MEMO1, MIF, MRPL19, MRPL43, MRPS23, MRTO4, MSI2, MSN, MTHFD1, MTREX, MYBBP1A, MYH10, MYH9, MYL12B, MYL4, MYL6, MYO18A, NAA15, NAA38, NACA, NAPA, NAT10, NDE1, NDEL1,
NDUFA2, NDUFS1, NDUFS3, NONO, NPM1, NQO1, NSUN2, NTPCR, NUCLEOLIN, NUDC, NUDT21, NUP155, NUP188, NUP205, NUP210, NUP214, NUP93, PABPC1, PABPC4, PAFAH1B1, PAFAH1B2, PAICS, PARP1, PCBP1, PCBP2,
PCM1, PCMT1, PDCD10, PDCD6, PDCD6IP, PDHA1, PES1, PFDN2, PFKL, PFKP, PFN1, PGAM5, PHB1, PHB2, PHF5A, PI4KA, PICALM, PIK3R2, PIN1, PKM, PLEC, PLEKHM1, PLS3, PMVK, PNP,
PPA1, PPIA, PPID, PPIH, PPIL1, PPP1CA, PPP1CB, PPP1R18, PPP2CA, PPP2R1A, PPT1, PRDX1, PRDX2, PRDX3, PRDX6, PRKDC, PRMT5, PRPF3, PRRC2C, PSMA1, PSMA3, PSMA4, PSMA5, PSMA6, PSMA7,
PSMB1, PSMB2, PSMB6, PSMC5, PSMC6, PSMD11, PSMD12, PSMD13, PSMD2, PSMD3, PSMD9, PSME3, PTBP1, PTGES3, PTPN11, PTPN23, PUM1, PYCR1, PYCR2, QARS, QKI, RAB10, RAB35, RAB5C, RAC1,
RAC2, RACK1, RALY, RAN, RANBP1, RAP1B, RAP2B, RARS1, RAVER1, RBM14, RBM3, RBM4, RBM48, RBMX, RCC1, RCC2, RFC4, RIF1, RPA1, RPL10, RPL10A, RPL11, RPL12, RPL13, RPL13A,
RPL14, RPL15, RPL17, RPL18, RPL18A, RPL19, RPL21, RPL22, RPL23, RPL23A, RPL24, RPL26, RPL27A, RPL28, RPL3, RPL30, RPL31, RPL35, RPL36, RPL38, RPL4, RPL5, RPL6, RPL7, RPL7A,
RPL8, RPLP0, RPN1, RPS10, RPS11, RPS13, RPS14, RPS15A, RPS16, RPS18, RPS19, RPS2, RPS20, RPS21, RPS23, RPS24, RPS25, RPS27, RPS28, RPS3, RPS3A, RPS4X, RPS5, RPS6, RPS7,
RPS8, RPS9, RPSA, RSL1D1, RUVBL2, S100A7, S100A8, SAR1B, SARS1, SART3, SCAP, SCRIB, SDCBP, SDCBP2, SDHA, SDHB, SEC24C, SEC31A, SEC61B, SEPTIN11, SEPTIN7, SETDB1, SF1, SF3B3, SFPQ,
SLC25A5, SLC2A1, SLIRP, SMARCA5, SMCHD1, SNAP29, SND1, SNRNP200, SNRNP70, SNRPA1, SNRPD1, SNRPD2, SNRPD3, SNRPF, SNU13, SNX3, SRI, SRM, SRP14, SRP9, SRSF1, SRSF6, SRSF9, SSRP1, STAT5B,
STIP1, STMN1, STOM, STON2, STRAP, SUMO2, SUMO4, SYK, SYNCRIP, TAGLN2, TALDO1, TARDBP, TARS1, TBC1D15, TCERG1, TCP1, TERF1, TERF2IP, TFAM, TFRC, THOC2, TIA1, TIAL1, TLE1, TLN1,
TMOD3, TMPO, TNPO1, TOMM34, TOP1, TOP2A, TP53, TPM2, TPR, TRAP1, TRAPPC3, TRIM28, TTC9C, TTLL12, TUBB, TUBB2A, TUBB4B, TUBB6, TUFM, TXN, TYMS, U2AF2, UBAP2L, UBC, UBE2M,
UBE2N, UBE2NL, UBE2O, UBL5, UBR4, UCK2, UNC119, UPF1, UTP18, VAMP8, VAPA, VARS1, VASP, VCAM1, VCL, VCP, VDAC1, VDAC2, VIM, VPS35, VTA1, WDR36, XPO1, XPO5, XRCC5,
XRCC6, YARS1, YBX1, YES1, YTHDF2, YWHAB, YWHAE, YWHAG, YWHAZ, ZBTB16, ZHX1, ZYX
